# fipexide CTD 00001801

Organism: Homo sapiens
Source: Enrichr library DSigDB
Set type: genes related to a drug: targets, kinase assay hits, perturbation signatures and literature links
Resource: http://tanlab.ucdenver.edu/DSigDB/DSigDBv1.0/

Genes (16):
- NFE2L2 (NFE2 like bZIP transcription factor 2)
- CYP1A2 (cytochrome P450 family 1 subfamily A member 2)
- AR (androgen receptor)
- GPR183 (G protein-coupled receptor 183)
- CASP7 (caspase 7)
- GNAI1 (G protein subunit alpha i1)
- ABCB1 (ATP binding cassette subfamily B member 1)
- CYP3A4 (cytochrome P450 family 3 subfamily A member 4)
- RGS12 (regulator of G protein signaling 12)
- IL1B (interleukin 1 beta)
- CYP19A1 (cytochrome P450 family 19 subfamily A member 1)
- CYP2D6 (cytochrome P450 family 2 subfamily D member 6 (gene/pseudogene))
- CASP3 (caspase 3)
- ESR1 (estrogen receptor 1)
- CYP2C19 (cytochrome P450 family 2 subfamily C member 19)
- LYPLA2 (lysophospholipase 2)
